Organism: Homo sapiens
Source: miEAA, miRWalk GO mature

microRNAs (134):
hsa-let-7a-5p, hsa-let-7b-5p, hsa-let-7c-5p, hsa-let-7d-5p, hsa-let-7e-5p, hsa-let-7f-5p, hsa-let-7g, hsa-let-7g-5p, hsa-miR-1-3p, hsa-miR-101-3p, hsa-miR-106b-5p, hsa-miR-10a-5p, hsa-miR-122-5p, hsa-miR-1224-5p, hsa-miR-1226-3p, hsa-miR-1229-3p, hsa-miR-124-3p, hsa-miR-125a-5p, hsa-miR-125b-5p, hsa-miR-126-3p, hsa-miR-1260b, hsa-miR-128-3p, hsa-miR-132-3p, hsa-miR-133a-3p, hsa-miR-135a-5p,
hsa-miR-135b-5p, hsa-miR-137-3p, hsa-miR-138-5p, hsa-miR-142-3p, hsa-miR-143-3p, hsa-miR-145-5p, hsa-miR-146a-5p, hsa-miR-146b-5p, hsa-miR-148a-3p, hsa-miR-148b-3p, hsa-miR-149-3p, hsa-miR-149-5p, hsa-miR-155-5p, hsa-miR-15b-5p, hsa-miR-16-5p, hsa-miR-17-5p, hsa-miR-181a-5p, hsa-miR-181b-5p, hsa-miR-182-5p, hsa-miR-183-5p, hsa-miR-184, hsa-miR-185-5p, hsa-miR-186-5p, hsa-miR-18a-3p, hsa-miR-191-5p,
hsa-miR-1914-3p, hsa-miR-192-5p, hsa-miR-193a-3p, hsa-miR-193b-3p, hsa-miR-194-5p, hsa-miR-196a-5p, hsa-miR-196b-5p, hsa-miR-197-3p, hsa-miR-19b-3p, hsa-miR-200a-3p, hsa-miR-200c-3p, hsa-miR-204-5p, hsa-miR-205-5p, hsa-miR-21-5p, hsa-miR-210-3p, hsa-miR-214-3p, hsa-miR-215-5p, hsa-miR-218-5p, hsa-miR-221-3p, hsa-miR-222-3p, hsa-miR-23b-3p, hsa-miR-24-3p, hsa-miR-25-3p, hsa-miR-26a-2-3p, hsa-miR-26a-5p,
hsa-miR-26b-5p, hsa-miR-27a-3p, hsa-miR-27b-3p, hsa-miR-27b-5p, hsa-miR-296-3p, hsa-miR-29a-3p, hsa-miR-302a-3p, hsa-miR-302b-3p, hsa-miR-302c-3p, hsa-miR-302d-3p, hsa-miR-30a-5p, hsa-miR-30c-2-3p, hsa-miR-30c-5p, hsa-mir-31, hsa-miR-31-3p, hsa-miR-31-5p, hsa-miR-3176, hsa-miR-3187-3p, hsa-miR-32-5p, hsa-miR-320a-3p, hsa-miR-320c, hsa-miR-324-3p, hsa-miR-324-5p, hsa-miR-326, hsa-miR-331-3p,
hsa-miR-335-5p, hsa-miR-339-5p, hsa-miR-33a-5p, hsa-miR-340-5p, hsa-miR-34a-5p, hsa-miR-361-5p, hsa-miR-3615, hsa-miR-363-3p, hsa-miR-374b-5p, hsa-miR-375-3p, hsa-miR-378a-3p, hsa-miR-423-3p, hsa-miR-423-5p, hsa-miR-424-5p, hsa-miR-425-5p, hsa-miR-450b-5p, hsa-miR-451a, hsa-miR-484, hsa-miR-532-3p, hsa-miR-615-3p, hsa-miR-652-3p, hsa-miR-671-5p, hsa-miR-7-5p, hsa-miR-744-3p, hsa-miR-744-5p,
hsa-miR-769-3p, hsa-miR-877-3p, hsa-miR-9-5p, hsa-miR-92a-3p, hsa-miR-93-3p, hsa-miR-93-5p, hsa-miR-940, hsa-miR-98-5p, hsa-miR-99b-5p

microRNA set: GO0030027 lamellipodium
